Organism: Homo sapiens
Source: Probes & Drugs

Targets (4):
- CA1 (carbonic anhydrase 1): biochemical pActivity 6.1
- CA2 (carbonic anhydrase 2): biochemical pActivity 7.45
- CA4 (carbonic anhydrase 4): biochemical pActivity 7.66
- CA5A (carbonic anhydrase 5A): biochemical pActivity 7.74

Compound: PD129794
